Compounds and their targets, Probes & Drugs
Organism: Homo sapiens

TAK-075 Free base: CASR (antagonist; cellular pActivity 9.03)
PD180469: CASR (biochemical pActivity 5.46; cellular pActivity 5.46)
PD129760: CASR (biochemical pActivity 6.52; cellular pActivity 6.52)
PD180549: CASR (biochemical pActivity 7.01)
PD129759: CASR (biochemical pActivity 8.4)
(Rac)-Upacicalcet: CASR (biochemical pActivity 8.52)
PD129764: CASR (biochemical pActivity 8.59)
PD181499: CASR (cellular pActivity 4.85)
analog of AXT-914: CASR (cellular pActivity 5.85)
GSK3004774: CASR (cellular pActivity 7.3)
Calcium-Sensing Receptor Antagonists I: CASR (cellular pActivity 8.05)
PD129762: CASR (cellular pActivity 8.14)
ATF-936: CASR (cellular pActivity 8.85)
PD129763: CASR (cellular pActivity 9.4)
evocalcet: CASR (positive allosteric modulator, allosteric modulator; biochemical pActivity 7.03; cellular pActivity 7.03; drug target)
PD232117: CAWG_05553 (cellular pActivity 5.83)
BRD7586: CAWG_05553 (cellular pActivity 6.15); PAX8 (cellular pActivity 5.09)
FLUCYTOSINE: CAWG_05553 (cellular pActivity 6.15); TMP1 (inhibitor; drug target); DNMT1 (other)
SOLASODINE: CAWG_05553 (cellular pActivity 6.88)
PD194862: CB1.1 (inhibitor; covalent)
PD195452: CB1.1 (inhibitor; covalent)
PD118455: CB1.1 (inhibitor; covalent); CTSB (inhibitor; covalent)
CARBON DIOXIDE: CBBM (activator; covalent)
Cbl-b-IN-5: CBLB (biochemical pActivity 5.52)
Cbl-b-IN-2: CBLB (biochemical pActivity 7.28)
Cbl-b-IN-10: CBLB (biochemical pActivity 8.22); CBLC (biochemical pActivity 8.46)
Cbl-b-IN-9: CBLB (biochemical pActivity 8.25); CBLC (biochemical pActivity 8.33)
NX-1607: CBLB (inhibitor; biochemical pActivity 7.35; cellular pActivity 7.57)
PD127751: CBS (biochemical pActivity 4.06)
PD127750: CBS (biochemical pActivity 4.08)
AGATHISFLAVONE: CBS (biochemical pActivity 4.77); POL (biochemical pActivity 4.0)
PODOCARPUSFLAVONE A: CBS (biochemical pActivity 5.05); BACE1 (biochemical pActivity 6.0); APP (biochemical pActivity 5.31)
Caraphenol A: CBS (biochemical pActivity 5.23)
SW2_152F: CBX2 (biochemical pActivity 7.03)
MS37452: CBX7 (biochemical pActivity 4.36; cellular pActivity 4.48)
MS351: CBX7 (cellular pActivity 4.62)
SW2_110A: CBX8 (biochemical pActivity 6.16); CBX2 (biochemical pActivity 5.34)
L-740,093: CCK (biochemical pActivity 10.0); CCKAR (biochemical pActivity 7.7); CCKBR (biochemical pActivity 9.28)
ASPERLICIN: CCK (biochemical pActivity 5.85)
GMP: CCK (biochemical pActivity 6.35); ADORA2A (biochemical pActivity 4.07); ADORA1 (biochemical pActivity 4.56)
